cell-cell adhesion
Homo sapiens, Harmonizome dataset GO Biological Process Annotations 2015

The attachment of one cell to another cell via adhesion molecules. (Gene Ontology, GO_0098609)

Link: http://amigo.geneontology.org/amigo/term/GO:0098609
Set type: biological process

Genes (188):
ADGRL1, AJUBA, AMIGO1, AMIGO2, AMIGO3, ARVCF, ATP2C1, CADM1, CADM3, CBLN1, CD164, CD209, CD84, CDH1, CDH10, CDH11, CDH12, CDH13, CDH15, CDH16, CDH17, CDH18, CDH19, CDH2, CDH20,
CDH22, CDH23, CDH24, CDH26, CDH3, CDH4, CDH5, CDH6, CDH7, CDH8, CDH9, CDHR1, CDHR2, CDHR3, CDHR4, CDHR5, CEACAM1, CELSR1, CELSR2, CELSR3, CLDN1, CLDN10, CLDN11, CLDN12, CLDN14,
CLDN15, CLDN16, CLDN17, CLDN18, CLDN19, CLDN2, CLDN20, CLDN22, CLDN23, CLDN3, CLDN4, CLDN5, CLDN6, CLDN7, CLDN8, CLDN9, CLSTN1, CLSTN2, CLSTN3, CXADR, DAB1, DCHS1, DCHS2, DSC1, DSC2,
DSC3, DSCAML1, DSG1, DSG2, DSG3, DSG4, ESAM, FAT1, FAT2, FAT3, FAT4, FGFRL1, FREM2, GRID2, ICAM1, IGSF9, IGSF9B, IL1RAPL1, ITGA4, ITGA5, ITGAL, ITGB1, JAML, L1CAM, MMP24,
MPZL2, NECTIN1, NECTIN2, NECTIN3, NLGN1, NPTN, PCDH1, PCDH10, PCDH11X, PCDH11Y, PCDH12, PCDH15, PCDH17, PCDH18, PCDH19, PCDH20, PCDH7, PCDH8, PCDH9, PCDHA1, PCDHA10, PCDHA11, PCDHA12, PCDHA13, PCDHA2,
PCDHA3, PCDHA4, PCDHA5, PCDHA6, PCDHA7, PCDHA8, PCDHA9, PCDHAC1, PCDHAC2, PCDHB1, PCDHB10, PCDHB11, PCDHB12, PCDHB13, PCDHB14, PCDHB15, PCDHB16, PCDHB2, PCDHB3, PCDHB4, PCDHB5, PCDHB6, PCDHB7, PCDHB8, PCDHB9,
PCDHGA1, PCDHGA10, PCDHGA11, PCDHGA12, PCDHGA2, PCDHGA3, PCDHGA4, PCDHGA5, PCDHGA6, PCDHGA7, PCDHGA8, PCDHGA9, PCDHGB1, PCDHGB2, PCDHGB3, PCDHGB4, PCDHGB5, PCDHGB6, PCDHGB7, PCDHGC3, PCDHGC4, PCDHGC5, PIK3CB, PKD1, PTPRD,
PTPRM, PTPRT, REG3A, RET, ROBO1, ROBO2, SCARF2, SELE, SELP, TENM3, TRO, UMOD, VCAM1
